# ZNF619 (zinc finger protein 619)

Organism: Homo sapiens
Source: ChEA3 tissue library, colon
Content: genes co-expressed with the factor in samples of this tissue

Co-expressed genes (300):
NWD1, ZNF557, ZNF430, ZNF675, ZNF562, USP8, FAM227A, METTL8, THAP6, ZNF891, LCLAT1, ZKSCAN3, CFAP251, MTO1, TMEM68, PCDHA4, ZNF445, ZSCAN30, SCD5, CRPPA, PUS7L, PDE12, CCDC144A, PLEKHA5, MLANA,
ZNF774, EYS, SRD5A1, ADGRD2, ORC6, SSTR2, ZNF667, SPATA6L, ZNF527, CYB5R5, AP006285.1, AP006285.2, ZFP42, RP11-169L17.3, AP4S1, MCF2L2, RBM28, PGBD4, AC063976.7, XRCC2, ZNF37A, ZNF493, GPR137C, NRDE2, RP5-1000K24.2,
CLN5, CFAP92, RAD51D, TCAF2, TOGARAM2, SLC1A6, CATSPERG, FAM228B, FAM151B, DMC1, ZNF431, CCDC144BP, EFCAB6, C12orf60, MTRFR, SLFN12L, C2orf92, NANOG, TMC2, L2HGDH, HTN1, TMEM213, ZNF788P, CCDC122, OLA1P3,
CNR2, ADAM32, GPALPP1, ZNF826P, KCNB1, ORC4, PGBD2, FBXW12, KIR3DX1, PIAS2, INTU, POU5F2, ZNF714, C2CD3, MORN3, ASB18, PDZD9, CFAP69, GLB1L3, AVL9, DENND2C, FGF13, KLRD1, RAD9B, ZNF780A,
TMEM78, ZNF37BP, P2RX5-TAX1BP3, CACNA1A, ACBD7, RP11-307A17.2, KIAA2012, CACNG8, GYG2P1, ZNF713, RP11-454F8.2, ZNF480, ZNF765, GALR1, YWHAQP5, CCDC38, TCTN1, RILPL1, AP002962.1, NOS2P3, CYP4F8, ZFP14, CCL16, DRC8, FBXO15,
AC073333.1, LDHAL6CP, ZNF26, METTL6, ADAMTS16, CALN1, CSMD3, SPTLC3, DNAH7, RP11-58E21.1, SEC14L6, WDR31, CASP14, FRK, ZNF225, TMEM192, TPH2, ANKRD20A19P, DNTTIP2, RP11-484L7.2, PLEKHD1, SLC19A4P, ACOXL, PLEKHA1, ZNF674,
ZNF382, NEK5, ZNF716, CCDC30, TTC34, HNRNPA1P54, GTF2IP7, AP003068.18, TPTE2P2, ZYG11A, TTC7B, POLN, CCDC125, OR11A1, SMAD2, TRMT9B, PNLIPRP1, SAG, ZC3H11D, KYNU, RP5-1063M23.3, SLC35E3, TEX9, WHAMMP2, KCNV1,
FTO, MGAT4C, SLITRK5, ARHGAP22, LINC02898, ZNF766, SLC36A2, TCF23, DBT, AC009060.1, LYRM7, SCART1, SLC7A14, CFAP107, ERVW-1, CNDP1, PPP5D1P, WHAMMP3, CDKL5, C2orf81, CFAP74, ZNF419, ASB3, KAT7, FAM47E,
TCEANC2, RP11-386I23.1, NXNL2, CYSLTR1, RBM22P2, FAM241A, RP11-111M22.2, IQCF3, KIF6, ZBTB8B, TMEM106B, CORIN, TMEM116, SCAND2P, PLA2G2C, KIN, HTN3, ZNF426, KCNJ14, CYP1A2, ST8SIA5, FAM186A, ARHGAP28, CD300LD, ZNF8,
MYLK3, ZNF850, FER, WDPCP, CSPG4P12, AL023806.1, HTRA4, ZNF169, ZNF470, OPRM1, ANKRD7, GRM1, CYP46A1, TIGD1, RP11-586D19.1, ZNF19, NPAP1, FBXW10, SLC36A3, MACROD2, RP11-453N18.1, ALG11, UNC80, GSG1, NME7,
ZNF383, CA5B, PAAF1, BEND2, SRGAP1, RPS6KA5, NFX1, RGSL1, PKD1L2, SLC16A10, GUSBP5, YAF2, CYP27C1, ZNF101, ATP6V0A2, PARP15, ZNHIT3, RSKR, ETFBKMT, TRAPPC3L, C8orf34, CTD-2568A17.1, MIPOL1, CA6, RHD,
CFAP97D1, CYP3A43, STK3, SLC35D4, CACNB4, CEP43, SFXN2, ANKRD18B, CCDC169, TBC1D7, HSP90AB7P, SHISA9, GLIPR1L2, THUMPD1, TEX35, CRYBB2P1, FAM221A, DNAL1, XKR5, PINLYP, KRTAP9-6, GNRHR2, MEIOC, ABRAXAS1, MED28
